POM121L1P
Homo sapiens, miEAA, miRTarBase mature

microRNAs (2):
hsa-miR-26b-5p hsa-miR-335-5p
